DNA damage tolerance
Homo sapiens, Gene Ontology annotations

A process that promotes the bypass of single-stranded DNA lesions encountered by DNA polymerases during DNA replication, thereby preventing replication fork stalling and allowing completion of DNA replication without removing the damage.

Identifier: GO:0006301
Synonyms: postreplication DNA repair; postreplication repair
Parent terms: is a DNA metabolic process; is a DNA damage response; part of DNA replication
Child terms with annotated genes: translesion synthesis (25)
Aspect: biological process
Evidence codes: IBA biological aspect of ancestor; IDA direct assay; IEA electronic annotation; IMP mutant phenotype; NAS non-traceable author statement

Genes annotated directly (12):
- UBE2B (ubiquitin conjugating enzyme E2 B): involved in, IDA PMID:14981545; NAS PMID:1559696
- UBE2V2 (ubiquitin conjugating enzyme E2 V2): involved in, IBA
- AKTIP (AKT interacting protein): involved in, IBA
- UBE2V1 (ubiquitin conjugating enzyme E2 V1): involved in, IBA
- BRCA1 (BRCA1 DNA repair associated): involved in, IDA PMID:17349954
- WDR33 (WD repeat domain 33): involved in, NAS PMID:11162572
- MSH2 (mutS homolog 2): involved in, IDA PMID:7923193
- POLH (DNA polymerase eta): involved in, IEA
- RAD18 (RAD18 E3 ubiquitin protein ligase): involved in, IEA; IBA
- CTBP1-DT (CTBP1 divergent transcript): involved in, IMP PMID:35849344
- UBE2N (ubiquitin conjugating enzyme E2 N): acts upstream of, IMP PMID:17349954 | involved in, IBA
- UBE2A (ubiquitin conjugating enzyme E2 A): involved in, NAS PMID:1559696

Shown not to apply (1):
- UBE2NL (ubiquitin conjugating enzyme E2 N like (gene/pseudogene)): involved in, IBA

Further genes annotated to more specific terms (24):
PCNA, REV1, POLD1, DTL, POLD3, POLI, POLE2, FAAP20, POLD2, MAD2L2, REV3L, PRIMPOL, USP43, PARP10, PCLAF, POLK, SPRTN, USP10, ZBTB1, POLN, VCP, RCHY1, POLDIP2, POLQ
